Organism: Homo sapiens
Source: Harmonizome dataset TargetScan Predicted Nonconserved microRNA Targets
Set type: microRNA
Association: target gene-microRNA associations predicted using nonconserved miRNA seed sequences
Measurement: association by computational motif search

Genes (426):
ZNF346, CYP1A1, ADGRL2, SLC2A11, TPD52, GDF10, SLC66A3, CYTH4, DSG1, RGS9, NCAM2, PDE6A, ACOT12, ATP10D, TMEM156, SNHG28, C3orf36, TASOR, PRR23C, UQCR10, SYCE2, TTC28, CLIC4, MAGEA8, XYLT1,
WHAMM, DDIT3, FIP1L1, SLC4A8, BSPRY, KRTAP4-12, EXOC4, GPRIN2, HNF4A, LYSMD4, MAGEA11, LRRC40, CREB3L3, CYP2S1, SDHAF2, TUBB6, COL4A6, GALNT13, ZNF714, DHDDS, CST9, TRPM3, NICN1, DPAGT1, GSTZ1,
HOXB9, MTNR1B, RHOF, MYO15A, C3orf62, FKBP11, TTC5, RAD51B, MEDAG, SLC35F6, RNF217, IPO11, AMZ1, TTC7B, ARL2BP, PROM2, RUNX2, SASH3, BRD8, PHB1, TACR1, ZNF74, CDC42EP3, NCKAP1L, TMEM182,
HIRA, CD2, TRIOBP, FSTL1, PLEKHG4B, ZNF607, NIPAL1, TBC1D22A, FANCC, UQCRQ, MSX2, TAFA3, SLC38A3, CPNE1, RHBDD3, CDKN2A, CCDC97, ELMO3, KBTBD12, TMEM80, SLC35E2A, GZF1, INTS1, UROC1, AP2S1,
MRPS26, RDH11, IGHMBP2, LRRC10B, ASCC2, LEFTY2, EBI3, RPS6KA1, CACNA1A, AGPAT2, ZNF436, FAM181A, SLC35E2B, ERMP1, CYLD, PRDM9, TMEM266, CDCA5, ARSD, CHRNA4, DOCK3, SNX8, CCDC134, KDM4B, APOBEC3D,
SLC2A3, S1PR3, DAB2, SPMIP8, ENTPD8, TNS3, GOLGA7B, MGMT, WNT11, ST8SIA3, RAB38, ARHGAP30, AMT, ARID3A, LSMEM2, DHRS3, MMP2, SLCO3A1, PTAR1, PYCR1, TBX6, GGA1, CXCR1, KLRG2, UBOX5,
ZBTB8B, WDR48, SAMD11, STK40, HOXD3, ZNF282, CSF2, GHRHR, ACTR1A, EFS, PLA2G5, GGA3, BET1L, ZDHHC3, MYLK, AMPD2, SLC2A1, GRM4, ST8SIA5, C20orf202, YARS1, NF2, ZSCAN22, DDX31, KAZALD1,
CACTIN, C1QL1, FAM50B, ECE1, LZTR1, ALDH16A1, KDM7A, ORAI1, LRP1, PARP14, PRR35, TYW1B, BTBD9, SCAMP4, RNF126, TYW1, RALY, GPR3, OSBPL6, ATXN7L1, ESRRB, TNK1, FAM169BP, KLRK1, ATP8A2,
FAM131A, OLFM1, DERL1, GALNT16, CERS1, PDGFB, CIMAP1A, ALDH3B2, ADORA2A, ZC3H3, TLCD2, ADGRF2P, POU6F1, ALAD, ZNF687, HILPDA, ACSF3, KLRC4-KLRK1, PADI1, NHLH1, RAB43, NPTXR, DAGLA, CYFIP2, CNKSR1,
VSTM4, ANO3, NACC1, EIF4E1B, PPFIA4, CYBC1, ARHGEF16, SPECC1L, CIITA, SLC29A2, EXOG, SLC25A42, PHLDA1, SEPTIN5, ASB13, TP53I11, DOK4, EEPD1, SH3RF3, SLC66A1, LAMP1, ARID4B, CACFD1, DHX33, POLR2E,
PEG10, DHX37, TTYH2, TLE5, FANCA, XPO5, OSBPL5, NXPE3, HEYL, REXO1, CNP, SCAI, MELTF, GPA33, BEND7, PDLIM4, NDST1, PDE4D, TRIM35, SLC4A1, WDR7, HAUS5, ZNF23, PRSS53, ZNF785,
ARL8A, PIANP, RBMS2, GNAQ, SLC34A1, CXCL12, SEC14L2, AP5B1, STC2, SBK1, TMEM235, PHF24, NDRG4, MLLT1, PRDM7, AP1B1, GRAMD4, OPALIN, AQP3, MXD4, TNFSF11, NAPA, RUBCN, MRPL10, KLK6,
C1orf198, MUC22, EPOR, APCDD1L, MICALL1, PNMA5, IRAK4, FBXL19, ENTREP2, CD79A, TBL2, SLC7A8, CARINH, HAP1, POLR2D, MAPKAP1, IL12B, SLC9A2, TMEM254, SCN4B, CD28, UNC5A, APOBEC3F, TOM1L2, MAGI3,
H4C4, H4C11, ARMH3, IL20RB, TOB2, KCNT1, DHX35, ISY1-RAB43, SMCR8, VMA22, N4BP1, CFAP74, OLIG2, TNNI1, ASB4, TRPM1, LOX, CISD2, PATZ1, CHST15, DHRS7C, D2HGDH, ZNF471, PNMA8B, IBA57,
UNC45B, LRRC55, RHBDL3, ARFIP2, TGM4, SLC22A9, ORMDL3, SERTAD1, REXO4, KCNA7, ARC, CTDNEP1, ZW10, FAM161B, SPRY3, THRB, LINC02693, GUCA2A, ADD2, GNB5, DCLK1, HECTD4, SEMA6B, CRHR2, CRISPLD2,
PDE4B, C8orf33, GDPD4, ZFP41, MED29, H2AC11, TOX4, CERS5, PAOX, TIMM50, PLSCR4, IL17D, ENKD1, GOSR1, ALDH1A2, NIPA2, ZNF775, FTSJ3, MPZL1, SLC13A5, FGF9, PRSS38, NDRG2, CDC42SE2, CCT6A,
FARSA, PTPRF, NRN1, CACNG8, PLEKHA8, RANBP10, ZNF417, IQCJ, CCDC85C, TTC7A, MPPED2, RRP7A, CLEC4F, ASAP1, CSRNP2, OPRL1, NUB1, SORCS2, SERPINA1, IL6R, PIWIL3, ZNF518B, MAPKAPK2, BAG1, TRAK2,
MIGA1

Gene set: hsa-miR-663b
Link: http://www.targetscan.org/cgi-bin/targetscan/vert_70/targetscan.cgi?mirg=hsa-miR-663b
